Organism: Homo sapiens
Source: Harmonizome
Sets of proteins targeted by drugs by data aggregation

## PROXYFAN
Genes: HRH3

## ML323
Genes: USP1

## YESSOTOXIN
Genes: GYPA

## DIMAPRIT
An imidothiocarbamic ester that has formula C6H15N3S. (Chemical Entities of Biological Interest Ontology, CHEBI_81389)
Genes: HRH4, HRH3

## PALMIDROL
Genes: GPR119, GPR55

## HYDROCORTISONE SODIUM PHOSPHATE
Genes: NR3C1, AR

## APAZONE
Genes: PTGS1, PTGS2, EHMT2

## GERANIIN
A tannin that has formula C41H28O27. (Chemical Entities of Biological Interest Ontology, CHEBI_5328)
Genes: SMAD2

## BUPROFEZIN
A thiadiazinane that has formula C16H23N3OS. (Chemical Entities of Biological Interest Ontology, CHEBI_3218)
Genes: NFE2L2

## BGP-15
Genes: PARP1, MAPK8

## GW-5823
Genes: CCKAR, CCKBR

## QUERCITRIN
A quercetin O-glycoside that is quercetin substituted by a alpha-L-rhamnosyl moiety at position 3 via a glycosidic linkage. (Chemical Entities of Biological Interest Ontology, CHEBI_17558)
Genes: P4HB, POLI, POLK

## AMAROGENTIN
A secoiridoid glycoside that consists of (4aS,5R,6R)-5-ethenyl-6-hydroxy-4,4a,5,6-tetrahydro-1H,3H-pyrano[3,4-c]pyran-1-one having a 2-O-[(3,3',5-trihydroxybiphenyl-2-yl)carbonyl]-beta-D-glucopyranosyl group attached at position 6 via a glycosidic linkage. (Chemical Entities of Biological Interest Ontology, CHEBI_2622)
Genes: TAS2R50, TAS2R43, TAS2R46

## DIOSMIN
Genes: POLH, POLB, POLK, KDM4A

## METHYLEUGENOL
Genes: NFE2L2

## VERLUKAST
Genes: SLCO2B1, CYSLTR1

## TELCAGEPANT
Genes: CALCRL

## FOROPAFANT
Genes: PTAFR

## PAXILLINE
An organooxygen compound that has formula C27H33NO4. (Chemical Entities of Biological Interest Ontology, CHEBI_34907)
Genes: NR1H3, TARDBP, GMNN, EHMT2

## BW 245C
Genes: PTGDR

## FPL-55712
Genes: HPGD, VDR

## D[D-PHE2]AVP
Genes: AVPR1B, AVPR2, AVPR1A

## ML315
Genes: CLK1, CLK2, DYRK1A, CLK4

## FENTHION
An organic thiophosphate that is O,O-dimethyl hydrogen phosphorothioate in which the hydrogen atom of the hydroxy group is replaced by a 3-methyl-4-(methylsulfanyl)phenyl group. It exhibits acaricidal and insecticidal activities. (Chemical Entities of Biological Interest Ontology, CHEBI_34761)
Genes: CYP3A4

## ONABOTULINUMTOXINA
Genes: SNAP25

## LY-377604
Genes: ADRB3

## TRU-015
Genes: MS4A1

## Ρ-DA1A
Genes: ADRA1A

## NALORPHINE
A morphinane alkaloid that has formula C19H21NO3. (Chemical Entities of Biological Interest Ontology, CHEBI_7458)
Genes: OPRD1, OPRK1, OPRM1

## BIIB-095
Genes: SCN9A


Collection: DGIdb Drug Targets 2026
